Organism: Homo sapiens
Source: Human Phenotype Ontology gene annotations

Genes in whose patients this phenotype was looked for and not seen (1):
- COPG1 (coat protein complex I subunit gamma 1): immunodeficiency 128 (OMIM:620983, 0/5)

Further genes annotated to more specific terms (14):
BCL10, IKZF2, IL27RA, IRF1, IRF4, ITPR3, KDM6A, KMT2D, NCKAP1L, NHEJ1, PIK3CG, RNF31, SASH3, TCF3

Phenotype: Abnormal memory T cell proportion
An abnormal proportion of memory T cells compared to the total number of T cells in the blood. Memory T cells have previously encountered and responded to their cognate antigen and upon a repeated encounter with the antigen can mount a faster and stronger response.
Identifier: HP:0032182
Synonyms: Abnormal proportion of CD4+CD29+ cells; Abnormal proportion of memory T cells
Parent terms: is a Abnormal T cell subset number
Child terms with annotated genes: Decreased memory T cell proportion (9); Increased memory T cell proportion (8); Abnormal memory CD4+ T cell proportion (7); Abnormal memory CD8+ T cell proportion (8)
